# Decreased Vertical Activity (MP:0002757)

Organism: Mus musculus
Source: Enrichr library KOMP2 Mouse Phenotypes 2022
Set type: genes associated with a phenotype
Resource: https://www.mousephenotype.org/

Genes (57):
- Gria1 (glutamate receptor, ionotropic, AMPA1 (alpha 1))
- Lmo1 (LIM domain only 1)
- Mettl5 (methyltransferase 5, N6-adenosine)
- Aspa (aspartoacylase)
- Tyw1 (tRNA-yW synthesizing protein 1 homolog (S. cerevisiae))
- Camk2b (calcium/calmodulin-dependent protein kinase II, beta)
- Ccdc28a (coiled-coil domain containing 28A)
- Tmem63b (transmembrane protein 63b)
- Scarb1 (scavenger receptor class B, member 1)
- Pepd (peptidase D)
- Dll1 (delta like canonical Notch ligand 1)
- Phf14 (PHD finger protein 14)
- Gde1 (glycerophosphodiester phosphodiesterase 1)
- Vezt (vezatin, adherens junctions transmembrane protein)
- Thoc6 (THO complex 6)
- Kcne1 (potassium voltage-gated channel, Isk-related subfamily, member 1)
- Syce1 (synaptonemal complex central element protein 1)
- Ube3a (ubiquitin protein ligase E3A)
- Lrrc49 (leucine rich repeat containing 49)
- Lnpep (leucyl/cystinyl aminopeptidase)
- Cbr3 (carbonyl reductase 3)
- Msantd2 (Myb/SANT-like DNA-binding domain containing 2)
- Il2ra (interleukin 2 receptor, alpha chain)
- Trib2 (tribbles pseudokinase 2)
- Insl5 (insulin-like 5)
- Ndufs1 (NADH:ubiquinone oxidoreductase core subunit S1)
- Bach2 (BTB and CNC homology, basic leucine zipper transcription factor 2)
- Dbn1 (drebrin 1)
- Serac1 (serine active site containing 1)
- Pitx3 (paired-like homeodomain transcription factor 3)
- Cbarp (calcium channel, voltage-dependent, beta subunit associated regulatory protein)
- Esrra (estrogen related receptor, alpha)
- Maged1 (MAGE family member D1)
- Isca1 (iron-sulfur cluster assembly 1)
- Emc3 (ER membrane protein complex subunit 3)
- Miga1 (mitoguardin 1)
- Wsb2 (WD repeat and SOCS box-containing 2)
- Cdh4 (cadherin 4)
- Ap4e1 (adaptor-related protein complex AP-4, epsilon 1)
- Cystm1 (cysteine-rich transmembrane module containing 1)
- Kcnh7 (potassium voltage-gated channel, subfamily H (eag-related), member 7)
- Bicdl1 (BICD family like cargo adaptor 1)
- Hip1 (huntingtin interacting protein 1)
- Lrrc41 (leucine rich repeat containing 41)
- Tox3 (TOX high mobility group box family member 3)
- Nr1d1 (nuclear receptor subfamily 1, group D, member 1)
- Npepps (aminopeptidase puromycin sensitive)
- Lep (leptin)
- Cpe (carboxypeptidase E)
- Strbp (spermatid perinuclear RNA binding protein)
- Rnf10 (ring finger protein 10)
- Ghrhr (growth hormone releasing hormone receptor)
- Ube3c (ubiquitin protein ligase E3C)
- Hsd17b1 (hydroxysteroid (17-beta) dehydrogenase 1)
- Neurod2 (neurogenic differentiation 2)
- Cx3cl1 (C-X3-C motif chemokine ligand 1)
- Dpp8 (dipeptidylpeptidase 8)
